Organism: Danio rerio
Source: FishEnrichr library GO Biological Process GeneRIF
Set type: genes linked to the term through PubMed papers that mention both

Genes (11):
- yy1a (YY1 transcription factor a)
- brd2a (bromodomain containing 2a)
- gas2l3 (growth arrest specific 2 like 3)
- jmjd6 (jumonji domain containing 6, arginine demethylase and lysine hydroxylase)
- ifitm1 (interferon induced transmembrane protein 1)
- plk4 (polo-like kinase 4 (Drosophila))
- greb1 (growth regulating estrogen receptor binding 1)
- sgca (sarcoglycan, alpha)
- rac3b (Rac family small GTPase 3b)
- ifitm5 (interferon induced transmembrane protein 5)
- rfng (RFNG O-fucosylpeptide 3-beta-N-acetylglucosaminyltransferase)

Gene set: brain segmentation (GO:0035284)
